microRNA set: GO0000165 mapk cascade
Species: Homo sapiens
Database: miEAA, miRWalk GO mature

microRNAs (126):
hsa-miR-96-5p, hsa-miR-26a-5p, hsa-miR-877-3p, hsa-miR-29a-3p, hsa-miR-633, hsa-miR-183-5p, hsa-miR-126-3p, hsa-miR-423-5p, hsa-miR-370-3p, hsa-miR-148b-3p, hsa-miR-181d-5p, hsa-miR-483-5p, hsa-miR-133a-3p, hsa-miR-155-5p, hsa-miR-99a-5p, hsa-miR-421, hsa-miR-222-3p, hsa-miR-378a-3p, hsa-miR-590-3p, hsa-let-7c, hsa-let-7f-5p, hsa-miR-766-3p, hsa-miR-193b-3p, hsa-miR-615-3p, hsa-miR-24-3p,
hsa-miR-224-5p, hsa-miR-149-5p, hsa-miR-424-5p, hsa-miR-378a-5p, hsa-miR-100-5p, hsa-miR-125b-5p, hsa-miR-135a-5p, hsa-miR-19a-3p, hsa-miR-34c-5p, hsa-miR-484, hsa-miR-7-5p, hsa-miR-1229-3p, hsa-miR-21-5p, hsa-miR-15b-5p, hsa-miR-30a-5p, hsa-miR-497-5p, hsa-miR-375-3p, hsa-miR-377-3p, hsa-miR-199a-3p, hsa-miR-320b, hsa-let-7a-5p, hsa-miR-181b-5p, hsa-miR-92a-3p, hsa-miR-215-5p, hsa-miR-132-3p,
hsa-miR-296-3p, hsa-miR-346, hsa-miR-192-5p, hsa-miR-320a-3p, hsa-miR-30a-3p, hsa-miR-20a-5p, hsa-miR-20a-3p, hsa-miR-185-5p, hsa-miR-98-5p, hsa-miR-143-3p, hsa-miR-10a-5p, hsa-miR-26b-5p, hsa-miR-542-5p, hsa-miR-451a, hsa-let-7e-5p, hsa-miR-203a-3p, hsa-miR-423-3p, hsa-miR-103a-3p, hsa-miR-449c-5p, hsa-miR-31-5p, hsa-miR-217-5p, hsa-miR-1301-3p, hsa-miR-128-3p, hsa-miR-221-3p, hsa-miR-30b-5p,
hsa-miR-324-5p, hsa-miR-181c-5p, hsa-miR-145-5p, hsa-miR-30d-5p, hsa-miR-34a-5p, hsa-miR-199a-5p, hsa-let-7g-5p, hsa-miR-16-5p, hsa-miR-92b-3p, hsa-miR-34b-3p, hsa-miR-122-5p, hsa-miR-93-3p, hsa-miR-744-5p, hsa-miR-663a, hsa-miR-124-3p, hsa-miR-23a-3p, hsa-miR-335-5p, hsa-miR-23b-3p, hsa-miR-141-3p, hsa-miR-9-5p, hsa-miR-30c-5p, hsa-miR-186-5p, hsa-miR-205-5p, hsa-miR-146a-5p, hsa-miR-133b,
hsa-miR-28-5p, hsa-let-7c-5p, hsa-miR-622, hsa-miR-200c-3p, hsa-miR-769-5p, hsa-miR-101-3p, hsa-miR-429, hsa-miR-125a-5p, hsa-miR-152-3p, hsa-miR-18a-3p, hsa-miR-200b-3p, hsa-miR-223-3p, hsa-miR-200a-3p, hsa-miR-331-3p, hsa-miR-1296-5p, hsa-miR-34b-5p, hsa-let-7b-5p, hsa-miR-27a-3p, hsa-miR-1-3p, hsa-miR-181a-5p, hsa-miR-214-3p, hsa-miR-17-5p, hsa-miR-769-3p, hsa-miR-10b-5p, hsa-miR-204-5p,
hsa-miR-301b-3p
